Organism: Rattus norvegicus
Source: Gene Ontology annotations
Aspect: cellular component
Evidence codes: ISO sequence orthology; ISS sequence or structural similarity

Genes annotated directly (1):
- Trmt11: part of, ISS; ISO

GO term: tRNA (m2G10) methyltransferase complex
A protein complex required for the methylation of the guanosine nucleotide at position 10 (m2G10) in tRNA. In S. cerevisiae, this complex consists of at least two subunits, Trm11p and Trm112p.
Identifier: GO:0043528
Parent terms: is a tRNA methyltransferase complex
